small inner medullary pyramid
Mus musculus, Mouse Genome Informatics, Mammalian Phenotype annotations of single-gene genotypes

reduced size of pyramidal masses; contain part of the secreting tubules and collecting tubules

Identifier: MP:0000526
Parent terms: is a abnormal kidney pyramid morphology; is a abnormal kidney inner medulla morphology

Genes whose perturbation gives this phenotype (2):
- Cdkn1c (cyclin dependent kinase inhibitor 1C): Cdkn1c<tm1Sje>/Cdkn1c<tm1Sje> PMID:9144284
- Id2 (inhibitor of DNA binding 2): Id2<tm1Yyk>/Id2<tm1Yyk> PMID:15569159
